# condensin complex

Organism: Xenopus tropicalis
Source: Gene Ontology annotations
Aspect: cellular component
Evidence codes: IBA biological aspect of ancestor; IEA electronic annotation

A multisubunit protein complex that plays a central role in chromosome condensation in meiosis and mitosis.

Genes annotated directly (3):
- ncaph (non-SMC condensin I complex subunit H): part of, IEA; IBA
- ncapd3 (non-SMC condensin II complex subunit D3): part of, IEA; IBA
- ncapg (non-SMC condensin I complex subunit G): part of, IEA

Genes annotated directly: part of, IBA (4):
ncapd2, ncapg2, ncaph2, smc4

Identifier: GO:0000796
Parent terms: is a protein-containing complex; part of chromosome
